Organism: Homo sapiens
Source: DSigDB
Evidence: approved drug, ChEMBL activity

Targets (1):
- HSPA5 (heat shock protein family A (Hsp70) member 5): Potency 19952.6 nM

Compound: Levonorgestrel
